GO term: calcium/calmodulin-dependent protein kinase activity
Species: Danio rerio
Database: Gene Ontology annotations
Description: Calmodulin-dependent catalysis of the reactions: ATP + a protein serine = ADP + protein serine phosphate; and ATP + a protein threonine = ADP + protein threonine phosphate. This activity require the presence of calcium-bound calmodulin.
Identifier: GO:0004683
Synonyms: Ca2+/CaM-dependent kinase activity; calcium- and calmodulin-dependent protein kinase activity; calmodulin regulated protein kinase activity; calmodulin-dependent protein kinase activity
Parent terms: is a protein serine/threonine kinase activity
Child terms with annotated genes: elongation factor-2 kinase activity (1); phosphorylase kinase activity (1)
Aspect: molecular function
Evidence codes: IBA biological aspect of ancestor; IDA direct assay; IEA electronic annotation; IMP mutant phenotype

Genes annotated directly (6):
- camk1b (calcium/calmodulin dependent protein kinase Ib): enables, IDA (has input camk1da; has input calcium(2+); has input calmodulin) PMID:31071303
- camk2a (calcium/calmodulin dependent protein kinase II alpha): enables, IMP PMID:20630945; IDA PMID:20925123; IEA
- camk2g1 (calcium/calmodulin dependent protein kinase II gamma 1): enables, IMP PMID:20630945; IEA; IBA
- camk2g2 (calcium/calmodulin dependent protein kinase II gamma 2): enables, IEA
- camkk1a (calcium/calmodulin dependent protein kinase kinase 1a): enables, IEA
- camkk2 (calcium/calmodulin dependent protein kinase kinase 2): enables, IEA

Genes annotated directly: enables, IEA; IBA (5):
camk2b1, camk2b2, camk2d1, camk2d2, si:ch73-60h1.1

Genes annotated directly: enables, IBA (4):
camk1a, camk1gb, camkvb, pnck

Further genes annotated to more specific terms (2):
eef2k, phkg1b
